Organism: Homo sapiens
Source: Enrichr library Jensen DISEASES
Set type: genes associated with a disease
Resource: http://diseases.jensenlab.org/

Genes (57):
- AFP (alpha fetoprotein)
- AGBL5 (AGBL carboxypeptidase 5)
- AKT3 (AKT serine/threonine kinase 3)
- AQP1 (aquaporin 1 (Colton blood group))
- AQP4 (aquaporin 4)
- ASAH1 (N-acylsphingosine amidohydrolase 1)
- ASRGL1 (asparaginase and isoaspartyl peptidase 1)
- B3GALNT2 (beta-1,3-N-acetylgalactosaminyltransferase 2)
- CCDC85C (coiled-coil domain containing 85C)
- CCNO (cyclin O)
- CEP120 (centrosomal protein 120)
- CFAP221 (cilia and flagella associated protein 221)
- CFAP52 (cilia and flagella associated protein 52)
- CFAP54 (cilia and flagella associated protein 54)
- CHL1 (cell adhesion molecule L1 like)
- CRB2 (crumbs cell polarity complex component 2)
- CRLF1 (cytokine receptor like factor 1)
- CWC22 (CWC22 spliceosome associated protein)
- DPCD (deleted in primary ciliary dyskinesia homolog (mouse))
- FGFR2 (fibroblast growth factor receptor 2)
- FKTN (fukutin)
- FOXC1 (forkhead box C1)
- FOXJ1 (forkhead box J1)
- HYDIN (HYDIN axonemal central pair apparatus protein)
- IFT46 (intraflagellar transport 46)
- IFT56 (intraflagellar transport 56)
- IFT70B (intraflagellar transport 70B)
- IFT88 (intraflagellar transport 88)
- KANTR (KANTR integral membrane protein)
- KIAA0586 (KIAA0586)
- KIF19 (kinesin family member 19)
- L1CAM (L1 cell adhesion molecule)
- MPPH
- NAPA (NSF attachment protein alpha)
- NES (nestin)
- NF1 (neurofibromin 1)
- NFIX (nuclear factor I X)
- NME7 (NME/NM23 family member 7)
- NODAL (nodal growth differentiation factor)
- NRCAM (neuronal cell adhesion molecule)
- OGG1 (8-oxoguanine DNA glycosylase)
- PIK3R2 (phosphoinositide-3-kinase regulatory subunit 2)
- PLG (plasminogen)
- POMGNT1 (protein O-linked mannose N-acetylglucosaminyltransferase 1 (beta 1,2-))
- POMT1 (protein O-mannosyltransferase 1)
- POMT2 (protein O-mannosyltransferase 2)
- RFX4 (regulatory factor X4)
- RNY3 (RNA, Ro60-associated Y3)
- SATB2 (SATB homeobox 2)
- SDE2 (spliceosome associated SDE2)
- SDSL (serine dehydratase like)
- SIX3 (SIX homeobox 3)
- SOX3 (SRY-box transcription factor 3)
- SPAG6 (sperm associated antigen 6)
- SPEF2 (sperm flagellar and cilia associated 2)
- SRGAP3 (SLIT-ROBO Rho GTPase activating protein 3)
- VANGL2 (VANGL planar cell polarity protein 2)

Gene list: Hydrocephalus
